# CzcR iModulon

Organism: Pseudomonas aeruginosa PAO1
Source: iModulonDB, dataset precise411
Method: independent component analysis of an RNA expression compendium
Expression variance explained: 0.63%

Member genes:
- trpB (PA0036): tryptophan synthase subunit beta [Amino acid transport and metabolism]
- PA0102: carbonic anhydrase [Inorganic ion transport and metabolism]
- PA0103: sulfate transporter [Inorganic ion transport and metabolism]
- PA0187: hypothetical protein [Secondary metabolites biosynthesis, transport, and catabolism]
- PA0188: hypothetical protein [Function unknown]
- PA0320: hypothetical protein [Function unknown]
- PA0327: hypothetical protein [Function unknown]
- PA0397: cation efflux system protein [Inorganic ion transport and metabolism]
- PA1026: hypothetical protein [Transcription]
- PA1027: aldehyde dehydrogenase [Energy production and conversion]
- oprH (PA1178): PhoP/Q and low Mg2+ inducible outer membrane protein H1 [Cell wall/membrane/envelope biogenesis]
- phoP (PA1179): two-component response regulator PhoP [Transcription]
- phoQ (PA1180): two-component sensor PhoQ [Signal transduction mechanisms]
- cyoA (PA1317): cytochrome o ubiquinol oxidase subunit II [Energy production and conversion]
- cyoB (PA1318): cytochrome o ubiquinol oxidase subunit I [Energy production and conversion]
- cyoC (PA1319): cytochrome o ubiquinol oxidase subunit III [Energy production and conversion]
- cyoD (PA1320): cytochrome o ubiquinol oxidase subunit IV [Energy production and conversion]
- cyoE (PA1321): protoheme IX farnesyltransferase [Post-translational modification, protein turnover,and chaperones]
- PA1331: hypothetical protein [Inorganic ion transport and metabolism]
- PA1343: hypothetical protein
- PA1435: resistance-nodulation-cell division (RND) efflux membrane fusion protein [Cell wall/membrane/envelope biogenesis]
- PA1797: hypothetical protein [Defense mechanisms]
- PA1972: hypothetical protein [Function unknown]
- PA2018: multidrug efflux protein [Intracellular trafficking, secretion, and vesicular transport]
- PA2019: multidrug efflux lipoprotein [Cell wall/membrane/envelope biogenesis]
- mexZ (PA2020): transcriptional regulator [Transcription]
- PA2312a: hypothetical protein
- PA2345: hypothetical protein [Function unknown]
- PA2358: hypothetical protein
- opdT (PA2505): tyrosine porin OpdT [Function unknown]
- PA2506: hypothetical protein
- czcA (PA2520): resistance-nodulation-cell division (RND) divalent metal cation efflux transporter CzcA [Inorganic ion transport and metabolism]
- czcB (PA2521): resistance-nodulation-cell division (RND) divalent metal cation efflux membrane fusion protein CzcB [Cell wall/membrane/envelope biogenesis]
- czcC (PA2522): outer membrane protein CzcC [Cell wall/membrane/envelope biogenesis]
- czcR (PA2523): two-component response regulator [Transcription]
- PA2524: two-component sensor [Signal transduction mechanisms]
- PA2604: hypothetical protein [Function unknown]
- PA2655: hypothetical protein
- PA2656: two-component sensor [Signal transduction mechanisms]
- PA2657: two-component response regulator [Transcription]
- PA2658: hypothetical protein [Function unknown]
- PA2659: hypothetical protein [Function unknown]
- PA2807: hypothetical protein [Inorganic ion transport and metabolism]
- ptrA (PA2808): repressor PtrA
- htpX (PA2830): protease HtpX [Post-translational modification, protein turnover,and chaperones]
- PA3411: hypothetical protein
- PA3412: hypothetical protein [Function unknown]
- dgkA (PA3603): diacylglycerol kinase [Cell wall/membrane/envelope biogenesis]
- PA3690: metal-transporting P-type ATPase [Inorganic ion transport and metabolism]
- PA3712: hypothetical protein [Function unknown]
- tpbA (PA3885): protein tyrosine phosphatase TpbA [Signal transduction mechanisms]
- phzB1 (PA4211): phenazine biosynthesis protein [Function unknown]
- inaA (PA4378): hypothetical protein [Signal transduction mechanisms]
- PA4379: hypothetical protein [Secondary metabolites biosynthesis, transport, and catabolism]
- PA4382: hypothetical protein [Function unknown]
- PA4517: hypothetical protein [Function unknown]
- PA4714: hypothetical protein [Function unknown]
- PA4818: hypothetical protein [Cell wall/membrane/envelope biogenesis]
- PA4819: glycosyl transferase family protein [Cell wall/membrane/envelope biogenesis]
- PA4820: hypothetical protein [Function unknown]
- PA5217: iron ABC transporter substrate-binding protein [Inorganic ion transport and metabolism]
- PA5528: hypothetical protein [Function unknown]

Regulator: Fur or CzcR
Function: Resistance-nodulation-cell division (RND) divalent metal cation
Category: Antibiotic Resistance
Overlap with the known regulon: precision 13%, recall 80%
